Organism: Homo sapiens
Source: Harmonizome dataset CTD Gene-Chemical Interactions
Set type: chemical
Association: gene-chemical associations by manual literature curation
Measurement: association by literature curation

Genes (45):
CD40LG, THBD, PTGS2, IL6, REN, NOS3, MMP9, CYP11B2, AKT1, TNF, NPPA, NOX4, FOXO1, ADIPOQ, NOS2, ICAM1, MPO, IRS2, LEP, CYBA, GCG, RYR2, VCAM1, CA1, CRP,
CASP3, FASLG, TGFB1, BAX, PLN, AGT, SLC22A9, COL1A2, ATP2A2, ENG, CXCL1, AGTR2, VEGFA, PTHLH, TP53, MAPK3, MAPK8, MAPK1, SMAD3, MMP13

Gene list: candesartan
A benzimidazolecarboxylic acid that is 1H-benzimidazole-7-carboxylic acid substituted by an ethoxy group at position 2 and a ({2'-(1H-tetrazol-5-yl)[1,1'-biphenyl]-4-yl}methyl) group at position 1. It is a angiotensin receptor antagonist used for the treatment of hypertension. (Chemical Entities of Biological Interest Ontology, CHEBI_3347)
Link: http://ctdbase.org/detail.go?type=chem&acc=C081643
